# PMC3564263-msb201265-s7.xls-Down-regulated genes-Cell Cycle

Organism: Homo sapiens
Source: Enrichr library Rummagene signatures
Set type: gene sets mined from supplementary tables of open-access papers
Resource: https://rummagene.com/

Labelled down (98):
- ACTB (actin beta)
- ACTR2 (actin related protein 2)
- ALG13 (ALG13 UDP-N-acetylglucosaminyltransferase subunit)
- ALS2 (alsin Rho guanine nucleotide exchange factor ALS2)
- ANAPC10 (anaphase promoting complex subunit 10)
- ANAPC11 (anaphase promoting complex subunit 11)
- BTRC (beta-transducin repeat containing E3 ubiquitin protein ligase)
- BUB1B (BUB1 mitotic checkpoint serine/threonine kinase B)
- BUB3 (BUB3 mitotic checkpoint protein)
- CCN1 (cellular communication network factor 1)
- CCN2 (cellular communication network factor 2)
- CCNC (cyclin C)
- CCND3 (cyclin D3)
- CDC14B (cell division cycle 14B)
- CDC14C (cell division cycle 14C)
- CDK12 (cyclin dependent kinase 12)
- CDS1 (CDP-diacylglycerol synthase 1)
- CHM (CHM Rab escort protein)
- CLASP1 (cytoplasmic linker associated protein 1)
- CORO1B (coronin 1B)
- CORO1C (coronin 1C)
- DNAJC2 (DnaJ heat shock protein family (Hsp40) member C2)
- DRG2 (developmentally regulated GTP binding protein 2)
- DYNC1LI2 (dynein cytoplasmic 1 light intermediate chain 2)
- FASTKD4 (FASTK mitochondrial RNA regulator 4)
- FBXL20 (F-box and leucine rich repeat protein 20)
- FBXO15 (F-box protein 15)
- FGFR1 (fibroblast growth factor receptor 1)
- FGFR2 (fibroblast growth factor receptor 2)
- FKBP2 (FKBP prolyl isomerase 2)
- FKBP8 (FKBP prolyl isomerase 8)
- FKBP9 (FKBP prolyl isomerase 9)
- FOXE1 (forkhead box E1)
- FOXN2 (forkhead box N2)
- GSK3B (glycogen synthase kinase 3 beta)
- GTSE1 (G2 and S-phase expressed 1)
- HELZ (helicase with zinc finger)
- HIRA (histone cell cycle regulator)
- HK2 (hexokinase 2)
- HMGA2 (high mobility group AT-hook 2)
- HNRNPA2B1 (heterogeneous nuclear ribonucleoprotein A2/B1)
- IQGAP1 (IQ motif containing GTPase activating protein 1)
- IQGAP3 (IQ motif containing GTPase activating protein 3)
- JDP2 (Jun dimerization protein 2)
- KIF15 (kinesin family member 15)
- KIF20A (kinesin family member 20A)
- L3MBTL2 (L3MBTL histone methyl-lysine binding protein 2)
- LATS2 (large tumor suppressor kinase 2)
- LIG3 (DNA ligase 3)
- MAPK1 (mitogen-activated protein kinase 1)
- MOB4 (MOB family member 4, phocein)
- MSH2 (mutS homolog 2)
- MTSS1 (MTSS I-BAR domain containing 1)
- MYH9 (myosin heavy chain 9)
- NCAPD3 (non-SMC condensin II complex subunit D3)
- NFATC2IP (nuclear factor of activated T cells 2 interacting protein)
- NOS1 (nitric oxide synthase 1)
- NR2C2 (nuclear receptor subfamily 2 group C member 2)
- NUCKS1 (nuclear casein kinase and cyclin dependent kinase substrate 1)
- OTUD4 (OTU deubiquitinase 4)
- PARD6B (par-6 family cell polarity regulator beta)
- PCP2 (Purkinje cell protein 2)
- PDGFA (platelet derived growth factor subunit A)
- PEF1 (penta-EF-hand domain containing 1)
- PIM1 (Pim-1 proto-oncogene, serine/threonine kinase)
- PPA2 (inorganic pyrophosphatase 2)
- PPIC (peptidylprolyl isomerase C)
- PPP1CC (protein phosphatase 1 catalytic subunit gamma)
- PTPN13 (protein tyrosine phosphatase non-receptor type 13)
- PTPN2 (protein tyrosine phosphatase non-receptor type 2)
- RAB12 (RAB12, member RAS oncogene family)
- RAB29 (RAB29, member RAS oncogene family)
- RAN (RAN, member RAS oncogene family)
- RASGRP2 (RAS guanyl releasing protein 2)
- RBM39 (RNA binding motif protein 39)
- RBM47 (RNA binding motif protein 47)
- RCC2 (regulator of chromosome condensation 2)
- RPS6KB1 (ribosomal protein S6 kinase B1)
- RSF1 (remodeling and spacing factor 1)
- SCAP (SREBF chaperone)
- SET (SET nuclear proto-oncogene)
- SETSIP (SET like protein)
- STAG1 (STAG1 cohesin complex component)
- STK38 (serine/threonine kinase 38)
- TOP1 (DNA topoisomerase I)
- TOP3A (DNA topoisomerase III alpha)
- TP53 (tumor protein p53)
- TRIM24 (tripartite motif containing 24)
- TRIM28 (tripartite motif containing 28)
- TRIM39 (tripartite motif containing 39)
- TRIM8 (tripartite motif containing 8)
- TUBGCP2 (tubulin gamma complex component 2)
- UBE2H (ubiquitin conjugating enzyme E2 H)
- USE1 (unconventional SNARE in the ER 1)
- VRK1 (VRK serine/threonine kinase 1)
- YWHAG (tyrosine 3-monooxygenase/tryptophan 5-monooxygenase activation protein gamma)
- YWHAZ (tyrosine 3-monooxygenase/tryptophan 5-monooxygenase activation protein zeta)
- ZNF106 (zinc finger protein 106)

Study: PMC3564263
